GO term: pronephros development
Species: Danio rerio
Database: Gene Ontology annotations
Description: The process whose specific outcome is the progression of the pronephros over time, from its formation to the mature structure. In mammals, the pronephros is the first of the three embryonic kidneys to be established and exists only transiently. In lower vertebrates such as fish and amphibia, the pronephros is the fully functional embryonic kidney and is indispensable for larval life.
Identifier: GO:0048793
Synonyms: pronephric kidney development
Parent terms: is a kidney development
Child terms with annotated genes: anterior/posterior pattern specification involved in pronephros development (4); cell proliferation involved in pronephros development (1); pronephric nephron development (37); pronephric duct development (9); pronephros morphogenesis (24)
Aspect: biological process
Evidence codes: IBA biological aspect of ancestor; IDA direct assay; IEA electronic annotation; IGI genetic interaction; IMP mutant phenotype

Genes annotated directly (54):
- acp1 (acid phosphatase 1): acts upstream of or within, IMP PMID:27920155
- anks6 (ankyrin repeat and sterile alpha motif domain containing 6): acts upstream of or within, IGI with ZFIN:ZDB-MRPHLNO-100629-4, ZFIN:ZDB-MRPHLNO-130910-9 PMID:23793029; IGI with ZFIN:ZDB-MRPHLNO-120521-1, ZFIN:ZDB-MRPHLNO-130910-9 PMID:23793029; IMP PMID:23793029
- bbs9 (Bardet-Biedl syndrome 9): acts upstream of or within, IMP PMID:25742415
- brca2 (BRCA2 DNA repair associated): acts upstream of or within, IMP PMID:28579318
- camk2g1 (calcium/calmodulin dependent protein kinase II gamma 1): acts upstream of or within, IGI with ZFIN:ZDB-MRPHLNO-060630-4, ZFIN:ZDB-MRPHLNO-100823-10 PMID:21752935; IMP PMID:21752935
- ccdc40 (coiled-coil domain 40 molecular ruler complex subunit): acts upstream of or within, IMP PMID:17576052; IMP PMID:9007249
- cdx4 (caudal type homeobox 4): acts upstream of or within, IGI with ZFIN:ZDB-GENO-080215-1, ZFIN:ZDB-MRPHLNO-060602-1 PMID:17953490; IMP PMID:17953490
- cep290 (centrosomal protein 290): acts upstream of or within, IGI with ZFIN:ZDB-MRPHLNO-090324-1, ZFIN:ZDB-MRPHLNO-090324-2 PMID:18723859; IMP PMID:18723859; IMP PMID:34155518
- cfap298 (cilia and flagella associated protein 298): acts upstream of or within, IMP PMID:17576052; IMP PMID:9007249
- cldn7b (claudin 7b): acts upstream of or within, IMP PMID:31887432
- cxxc5a (CXXC finger protein 5a): acts upstream of or within, IMP PMID:20220130
- daam1a (dishevelled associated activator of morphogenesis 1a): acts upstream of or within, IMP PMID:21804089
- dcdc2b (doublecortin domain containing 2B): acts upstream of or within, IMP PMID:25557784
- dis3l2 (DIS3 like 3'-5' exoribonuclease 2): acts upstream of or within, IMP PMID:22306653
- dnaaf1 (dynein axonemal assembly factor 1): acts upstream of or within, IMP PMID:18385425
- dnaaf11 (dynein axonemal assembly factor 11): acts upstream of or within, IMP PMID:17576052; IMP PMID:18539122; IMP PMID:19395640; IMP PMID:9007249
- epoa (erythropoietin a): acts upstream of or within, IMP PMID:29203238
- etv4 (ETS variant transcription factor 4): acts upstream of or within, IGI with ZFIN:ZDB-MRPHLNO-080311-1, ZFIN:ZDB-MRPHLNO-080311-2 PMID:21184241
- etv5b (ETS variant transcription factor 5b): acts upstream of or within, IGI with ZFIN:ZDB-MRPHLNO-080311-1, ZFIN:ZDB-MRPHLNO-080311-2 PMID:21184241
- fat1a (FAT atypical cadherin 1a): acts upstream of or within, IMP PMID:26905694
- greb1l (GREB1 like retinoic acid receptor coactivator): acts upstream of or within, IMP PMID:28739660
- grk4 (G protein-coupled receptor kinase 4): acts upstream of or within, IMP PMID:36810260
- ift172 (intraflagellar transport 172): acts upstream of or within, IGI with ZFIN:ZDB-MRPHLNO-090428-5, ZFIN:ZDB-MRPHLNO-090428-8 PMID:19008302
- ift46 (intraflagellar transport 46 homolog (Chlamydomonas)): acts upstream of or within, IMP PMID:25722189
- ift54 (intraflagellar transport 54): acts upstream of or within, IMP PMID:26487268; IMP PMID:9007249
- irx3b (iroquois homeobox 3b): acts upstream of or within, IMP PMID:27996936
- kif3b (kinesin family member 3B): acts upstream of or within, IMP PMID:22308397
- mib1 (MIB E3 ubiquitin protein ligase 1): acts upstream of or within, IMP PMID:17287248
- nek8 (NIMA-related kinase 8): acts upstream of or within, IGI with ZFIN:ZDB-MRPHLNO-120521-1, ZFIN:ZDB-MRPHLNO-130910-9 PMID:23793029
- nog3 (noggin 3): acts upstream of or within, IMP PMID:21596840
- nphp3 (nephronophthisis 3): acts upstream of or within, IGI with ZFIN:ZDB-MRPHLNO-100629-4, ZFIN:ZDB-MRPHLNO-130910-9 PMID:23793029
- nphp4 (nephronophthisis 4): acts upstream of or within, IGI with ZFIN:ZDB-MRPHLNO-110908-2, ZFIN:ZDB-MRPHLNO-110908-3 PMID:21596840; IMP PMID:21596840
- nr6a1a (nuclear receptor subfamily 6, group A, member 1a): acts upstream of or within, IGI with ZFIN:ZDB-MRPHLNO-250911-2, ZFIN:ZDB-MRPHLNO-250911-4 PMID:40610405; IMP PMID:41733738 | involved in, IEA
- nr6a1b (nuclear receptor subfamily 6, group A, member 1b): acts upstream of or within, IGI with ZFIN:ZDB-MRPHLNO-250911-2, ZFIN:ZDB-MRPHLNO-250911-4 PMID:40610405 | involved in, IEA
- osr1 (odd-skipped related transcription factor 1): acts upstream of or within, IDA PMID:17011543; IMP PMID:18787069 | involved in, IBA; IEA
- osr2 (odd-skipped related transciption factor 2): acts upstream of or within, IDA PMID:17011543 | involved in, IBA
- pde1a (phosphodiesterase 1A, calmodulin-dependent): acts upstream of or within, IGI with ZFIN:ZDB-MRPHLNO-060630-4, ZFIN:ZDB-MRPHLNO-150814-3 PMID:24700876; IMP PMID:24700876
- pkd1a (polycystic kidney disease 1a): acts upstream of or within, IMP PMID:28007903
- pkd2 (polycystic kidney disease 2): acts upstream of or within, IMP PMID:16943304; IMP PMID:18417723; IMP PMID:18695040; IGI with prkcsh PMID:19801576; 8 more
- prkcsh (PRKCSH beta subunit of glucosidase II): acts upstream of or within, IGI with pkd2 PMID:19801576; IGI with ZFIN:ZDB-MRPHLNO-070129-2, ZFIN:ZDB-MRPHLNO-100224-1 PMID:19801576
- ptger4a (prostaglandin E receptor 4 (subtype EP4) a): acts upstream of or within, IMP PMID:27996936
- ptgs1 (prostaglandin-endoperoxide synthase 1): acts upstream of or within, IMP PMID:27996936
- rp2 (RP2 activator of ARL3 GTPase): acts upstream of or within, IGI with ZFIN:ZDB-MRPHLNO-060630-4, ZFIN:ZDB-MRPHLNO-101122-2 PMID:20729296; IMP PMID:20729296
- sec61a1b (SEC61 translocon subunit alpha 1b): acts upstream of or within, IMP PMID:27392076 | involved in, IEA
- shha (sonic hedgehog signaling molecule a): acts upstream of or within, IMP PMID:10885753
- sim1a (SIM bHLH transcription factor 1a): acts upstream of or within, IMP PMID:27996936
- slc41a1 (solute carrier family 41 member 1): acts upstream of or within, IMP PMID:23661805
- slc7a9 (solute carrier family 7 member 9): acts upstream of or within, IMP PMID:34338990
- sos2 (son of sevenless homolog 2 (Drosophila)): acts upstream of or within, IMP PMID:27920155
- tbx2a (T-box transcription factor 2a): acts upstream of or within, IMP PMID:27840199
- tbx2b (T-box transcription factor 2b): acts upstream of or within, IMP PMID:27840199
- tsc1a (TSC complex subunit 1a): acts upstream of or within, IGI with ZFIN:ZDB-MRPHLNO-090428-5, ZFIN:ZDB-MRPHLNO-090428-7 PMID:19008302; IGI with ZFIN:ZDB-MRPHLNO-090428-5, ZFIN:ZDB-MRPHLNO-090428-8 PMID:19008302; IMP PMID:19008302
- vegfaa (vascular endothelial growth factor Aa): acts upstream of or within, IMP PMID:16753140
- wnt5a (wingless-type MMTV integration site family, member 5a): acts upstream of or within, IMP PMID:25412793

Further genes annotated to more specific terms (52):
- aifm3 (AIF family member 3)
- apol1 (apolipoprotein L1)
- atp6v0d1 (ATPase H+ transporting V0 subunit d1)
- bbs5 (Bardet-Biedl syndrome 5)
- bnc2 (basonuclin zinc finger protein 2)
- cd2ap (CD2 associated protein)
- celsr3 (cadherin, EGF LAG seven-pass G-type receptor 3)
- cyp26a1 (cytochrome P450 family 26 subfamily A member 1)
- efhc2 (EF-hand domain containing 2)
- emx1 (empty spiracles homeobox 1)
- etv5a (ETS variant transcription factor 5a)
- ezh2 (enhancer of zeste 2 polycomb repressive complex 2 subunit)
- fn1a (fibronectin 1a)
- foxc1a (forkhead box C1a)
- fxn (frataxin)
- gldc (glycine decarboxylase)
- hand2 (heart and neural crest derivatives expressed 2)
- hdac4 (histone deacetylase 4)
- hdac5 (histone deacetylase 5)
- hnf1ba (HNF1 homeobox Ba)
- hnf1bb (HNF1 homeobox Bb)
- ift56 (intraflagellar transport 56)
- ift74 (intraflagellar transport 74)
- inpp5b (inositol polyphosphate-5-phosphatase B)
- invs (inversin)
- kirrel2 (kirre like nephrin family adhesion molecule 2)
- lmx1bb (LIM homeobox transcription factor 1, beta b)
- mafba (MAF bZIP transcription factor Ba)
- magi2a (membrane associated guanylate kinase, WW and PDZ domain containing 2a)
- mdm2 (MDM2 proto-oncogene)
- nphs1 (NPHS1 adhesion molecule, nephrin)
- npnta (nephronectin a)
- ocrl (OCRL inositol polyphosphate-5-phosphatase)
- p4htmb (prolyl 4-hydroxylase, transmembrane b)
- pax8 (paired box 8)
- pi4kb (phosphatidylinositol 4-kinase, catalytic, beta)
- pls3 (plastin 3 (T isoform))
- ponzr1 (plac8 onzin related protein 1)
- prkci (protein kinase C, iota)
- septin15 (septin 15)
- slc12a3 (solute carrier family 12 member 3)
- snap29 (synaptosome associated protein 29)
- stx16 (syntaxin 16)
- tbxta (T-box transcription factor Ta)
- tdgf1 (teratocarcinoma-derived growth factor 1)
- tfap2a (transcription factor AP-2 alpha)
- tmem218 (transmembrane protein 218)
- tmem234 (transmembrane protein 234)
- usp40 (ubiquitin specific peptidase 40)
- vcana (versican a)
- wnt8a (wingless-type MMTV integration site family, member 8a)
- yap1 (Yes1 associated transcriptional regulator)
